# regulation of mitochondrial ATP synthesis coupled proton transport

Organism: Xenopus tropicalis
Source: Gene Ontology annotations
Aspect: biological process
Evidence codes: IBA biological aspect of ancestor; IEA electronic annotation

Any process that modulates the frequency, rate or extent of mitochondrial ATP synthesis coupled proton transport.

Genes annotated directly (3):
- atpsckmt (ATP synthase c subunit lysine N-methyltransferase): acts upstream of or within, IEA | involved in, IBA
- LOC100496633: involved in, IBA
- antkmt (adenine nucleotide translocase lysine methyltransferase): involved in, IBA

Further genes annotated to more specific terms (1):
atp5if1

Identifier: GO:1905706
Parent terms: is a regulation of ATP biosynthetic process
Regulates: regulates proton motive force-driven mitochondrial ATP synthesis
Child terms with annotated genes: negative regulation of mitochondrial ATP synthesis coupled proton transport (1)
